regulation of toll-like receptor 6 signaling pathway
Sus scrofa, Gene Ontology annotations

Any process that modulates the frequency, rate, or extent of toll-like receptor 6 signaling pathway.

Identifier: GO:0034151
Synonyms: regulation of TLR6 signaling pathway; regulation of toll-like receptor 6 signalling pathway
Parent terms: is a regulation of pattern recognition receptor signaling pathway
Regulates: regulates toll-like receptor 6 signaling pathway
Aspect: biological process
Evidence codes: IEA electronic annotation

Genes annotated directly (1):
- TREM2 (triggering receptor expressed on myeloid cells 2): involved in, IEA
